ZNF408 (zinc finger protein 408)
Homo sapiens, ChEA3 tissue library, upper GI

Content: genes co-expressed with the factor in samples of this tissue

Co-expressed genes (300):
RPL22P22, HNRNPKP3, CCP110, PABPC1P12, EPHA8, RP11-364M6.1, TAS2R18P, CEACAMP10, SDSL, CIMIP2C, PDE6D, CTD-2375G15.1, RP11-192C21.1, RPL31P7, METTL15P3, CH507-152C13.4, RP11-77G22.2, SIRT5, DASS-23B5.1, RPL7AP15, ALG2, EIF5A2P1, SPDYE4, GOLGA8UP, HENMT1,
ZFRP1, LRRC63, RP1-152L7.5, STEAP2, RPSAP21, RP11-319C21.1, AK4P1, THAP5P1, ARL4C, LL0XNC01-131B10.2, KIF9, RBKS, RRP9, RPL23AP15, MBNL3, NPM1P27, OMD, EID3, RP5-867C24.1, SLC10A5, MINDY2, PCDHB6, TXNDC9, SLC52A1, AC011043.2,
AC011841.1, NAIF1, FUT2, PRELID3B, ENTPD1, BBS5, AL356053.1, RSU1, RFX8, HES6, LDAH, OR7E36P, CEP20, EIF1AD, SPATA33, CFAP46, AC244489.1, NPIPA8, ABLIM3, RELL2, PTPRT, VPS37C, LYPD6B, GJB4, RP11-983G14.3,
ATP8B5P, NOL3, RPS8P10, PLA2G2A, CTNNBL1, MGC2752, MTERF1, ADAM11, TSPAN13, RP11-343H5.4, DHCR7, MALRD1, CD72, RP11-79D8.2, AGTPBP1, TUBGCP3, SYT9, CYC1, TRIM54, AFF1, CABP7, ARMH1, RPL7L1, TUBGCP2, ATXN7L2,
RP11-90D4.4, PCDHB13, NECTIN2, RPS23P8, CTB-52I2.4, TLR3, SNX5, UHRF2, ULK2, TSSC2, MAGEA10, DROSHA, FAF2, NEUROD4, PTPN20, METAP1, SLC51A, MTHFD1L, NGLY1, OSTC, RP11-468E2.2, VIPAS39, HOMER1, RPL39P5, MYDGF,
GINS1, PDAP1, IGSF5, BRD9, RPL39L, RP11-321N4.5, MATCAP1, LYARP1, BARX2, RPS27AP3, HRH3, SPTA1, ABHD12, SLC15A4, PCYT2, RP11-388B24.4, TMEM254, FAM220A, PRDX3, TCF19, UNC93B6, RAB32, DUSP14, CTD-2186M15.1, CDH12,
SGF29, AFAP1, FKBPL, HTN3, SLCO1A2, RPSAP69, SMTNL2, IL17RE, TCF20, GUCY2F, XXBAC-B444P24.10, FERRY3, CALML4, INPPL1, CTD-2083E4.5, SPIN3, ZUP1, LL0XNC01-116E7.1, RPS16P8, AP000350.6, SIGLEC10, RP11-463O9.1, CFAP221, TLE1P1, SLC25A1,
HCN2, RP13-585F24.1, MASP1, FAR2P2, TMEM135, RP11-200A13.2, STAM2, DEFB1, PDCL, RPL35AP31, MORF4, DUTP8, HTR3B, RP11-317G22.2, NMD3P1, SNRPCP8, SCX, CLEC12A, PLCXD1, MAPKAP1, ZNF263, ST6GALNAC3, H2BC27P, RP11-296A18.5, GLE1,
HSD17B13, SDF2, FNDC9, RP11-467J12.4, CUL3, BTBD19, HSD17B10, PALS1, C11orf68, LRFN3, EIF2S3B, CTSH, RPL35AP35, POMZP3, COX6C, STK33P1, REEP5, ZMAT5, PSMA2P3, PKD1P6, ARHGAP11B, NCAPD3, CTD-3035D6.1, RPS12P26, YIF1B,
RALGAPB, LRFN1, ANKLE2, FOXJ3, DDX52, CDV3, PPIAL4G, TYW1, SSRP1, TUBG2, LARP6, CALM3, EPS15L1, ADAM18, ZNF232, NPIPA7, ACY1, GAPDHP2, KPNA6, DELE1, RP11-136C24.3, RP11-278J20.2, PATL2, RP11-624D20.1, EIF4BP7,
MTFR1, RBM23, TMEM18, FZD6, MROH7, RP11-814E24.1, HRC, TNPO2, TPD52, AC104634.3, ECEL1P2, PGPEP1, TLCD1, PON3, ARMC7, ZNF614, AP000721.4, AUH, INHBE, NR4A3, MRPS17P1, TRPC3, CYTH2, TPT1P1, TUBG1P,
EMILIN3, ZNF304, BAAT, RP1-179P9.3, MYH16, KLHDC2, RPL36AP51, ZNF609, ZBTB34, RAB39A, ACYP1, ACP7, ATP5F1E, UAP1, DYNC1I1, SIN3B, STX5, YIPF6, CENPBD2P, AMPD2, RP11-466H18.1, KMO, TRIM27, EARS2, STEAP1B
